Gene list: PMC7386311-mmc2.xlsx-Down Gene interaction-Gene 1
Species: Homo sapiens
Database: Enrichr library Rummagene signatures
Study: PMC7386311
Set type: gene sets mined from supplementary tables of open-access papers
Resource: https://rummagene.com/

Labelled down (17):
- MYL9 (myosin light chain 9)
- DCTN1 (dynactin subunit 1)
- CSF1 (colony stimulating factor 1)
- MYL7 (myosin light chain 7)
- NID1 (nidogen 1)
- HAP1 (huntingtin associated protein 1)
- PSMC3IP (PSMC3 interacting protein)
- TBPL1 (TATA-box binding protein like 1)
- DNAH7 (dynein axonemal heavy chain 7)
- TAF9 (TATA-box binding protein associated factor 9)
- PDK4 (pyruvate dehydrogenase kinase 4)
- STON1-GTF2A1L (STON1-GTF2A1L readthrough)
- CSF1R (colony stimulating factor 1 receptor)
- NDP (norrin cystine knot growth factor NDP)
- LIMK1 (LIM domain kinase 1)
- STON1 (stonin 1)
- MYLK (myosin light chain kinase)
